Organism: Homo sapiens
Source: DSigDB
Evidence: text mining of abstracts

Genes named with it (2):
- DDR2 (discoidin domain receptor tyrosine kinase 2): PMID 20211650, 22155911, 21056516, 21078929, 24126587, 21094187
- TAF8 (TATA-box binding protein associated factor 8): PMID 20509894, 23182242, 23127366, 22541918, 23375740, 23267812

Compound: Cidofovir
